# TG(24:1(15Z)/20:3(5Z,8Z,11Z)/22:4(7Z,10Z,13Z,16Z))

Organism: Homo sapiens
Source: Harmonizome dataset HMDB Metabolites of Enzymes
Set type: metabolite
Association: protein-metabolite associations by manual literature curation
Measurement: association by literature curation

Genes (34):
- APOA5 (apolipoprotein A5)
- PNLIPRP2 (pancreatic lipase related protein 2 (gene/pseudogene))
- PNPLA3 (patatin like domain 3, 1-acylglycerol-3-phosphate O-acyltransferase)
- APOC3 (apolipoprotein C3)
- LIPC (lipase C, hepatic type)
- LIPG (lipase G, endothelial type)
- CPT2 (carnitine palmitoyltransferase 2)
- APOB (apolipoprotein B)
- CPT1B (carnitine palmitoyltransferase 1B)
- DGAT1 (diacylglycerol O-acyltransferase 1)
- MOGAT3 (monoacylglycerol O-acyltransferase 3)
- CD36 (CD36 molecule (CD36 blood group))
- APOE (apolipoprotein E)
- PLB1 (phospholipase B1)
- CPT1A (carnitine palmitoyltransferase 1A)
- APOA4 (apolipoprotein A4)
- PNLIPRP1 (pancreatic lipase related protein 1)
- MOGAT2 (monoacylglycerol O-acyltransferase 2)
- CES1 (carboxylesterase 1)
- MTTP (microsomal triglyceride transfer protein)
- MGLL (monoglyceride lipase)
- APOA1 (apolipoprotein A1)
- PNLIP (pancreatic lipase)
- CETP (cholesteryl ester transfer protein)
- P4HB (prolyl 4-hydroxylase subunit beta)
- PNPLA4 (patatin like domain 4, phospholipase and triacylglycerol lipase)
- SLC27A1 (solute carrier family 27 member 1)
- DGAT2 (diacylglycerol O-acyltransferase 2)
- LIPF (lipase F, gastric type)
- LIPE (lipase E, hormone sensitive type)
- MOGAT1 (monoacylglycerol O-acyltransferase 1)
- CEL (carboxyl ester lipase)
- LPL (lipoprotein lipase)
- LIPA (lipase A, lysosomal acid type)

Link: http://www.hmdb.ca/metabolites/HMDB52116
